Gene list: ASEL(WBbt:0003904)
Species: Caenorhabditis elegans
Database: WormEnrichr library Anatomic Associations WormBase 2018
Set type: genes associated with an anatomical structure

Genes (133):
tax-6, ins-32, plc-1, dyf-3, ttx-7, gcy-29, ins-35, syd-9, dop-3, srg-30, nlp-7, trpa-2, daf-25, tbb-4, Y55D5A.1, lsy-6, cng-3, zig-1, ceh-38, flp-4, ncs-1, pkc-1, gcy-12, mapk-15, elpc-1,
osm-3, srd-33, flp-20, trx-2, nhr-36, tba-9, unc-5, mgl-3, pcrg-1, die-1, elpc-3, H03A11.2, lim-6, kvs-1, nhr-253, cog-1, gcy-7, src-1, ins-1, nsy-7, flp-8, ceh-36, osg-1, mir-793, mir-791,
nlp-3, nssp-63, srab-14, gcy-6, spin-3, crh-1, nphp-1, hen-1, ncx-4, tmc-1, ztf-3, dkf-2, mir-273, mps-1, nhr-67, daf-41, flp-5, csk-1, efn-2, tax-2, dlc-2, gcy-14, lsy-27, ins-26, osm-9,
unc-47, tyra-2, slo-2, gcy-20, osm-6, dsc-1, mir-1821, srh-74, che-1, del-2, ins-22, ncr-1, eat-4, egl-4, cup-5, R102.2, clc-6, nphp-4, pitp-1, del-3, trak-1, hlh-14, hlh-10, gcy-19, unc-37,
nlp-14, mir-124, egl-2, srx-76, pnc-1, nhr-50, aha-1, K07C11.10, npr-15, npr-1, ugt-56, flp-25, ZK856.14, cank-26, ptb-1, fkh-8, nlp-60, flp-21, flp-13, dop-5, unc-36, arrd-4, npr-5, C33A12.4, dac-1,
del-4, che-6, ntr-1, flp-6, dpy-14, jbts-14, lsy-2, cng-2
